Facilitates chromatin transcription complex (FACT)
Therapeutic Target Database, clinical trial target

Gene: SSRP1
Synonyms: hSSRP1; T160; Structure-specific recognition protein 1; Recombination signal sequence recognition protein 1; Facilitates chromatin transcription complex subunit SSRP1; Facilitates chromatin transcription complex 80 kDa subunit; FACTp80; FACT80; FACT complex subunit SSRP1; FACT 80 kDa subunit; Chromatin-specific transcription elongation factor 80 kDa subunit
Function: The FACT complex is involved in multiple processes that require DNA as a template such as mRNA elongation, DNA replication and DNA repair. During transcription elongation the FACT complex acts as a histone chaperone that both destabilizes and restores nucleosomal structure. It facilitates the passage of RNA polymerase II and transcription by promoting the dissociation of one histone H2A-H2B dimer from the nucleosome, then subsequently promotes the reestablishment of the nucleosome following the passage of RNA polymerase II. The FACT complex is probably also involved in phosphorylation of 'Ser-392' of p53/TP53 via its association with CK2 (casein kinase II). Binds specifically to double-stranded DNA and at low levels to DNA modified by the antitumor agent cisplatin. May potentiate cisplatin-induced cell death by blocking replication and repair of modified DNA. Also acts as a transcriptional coactivator for p63/TP63. Component of the FACT complex, a general chromatin factor that acts to reorganize nucleosomes.

Drugs by highest clinical status
Phase 1/2: CBL0102 (modulator)
Phase 1: CBL0137 (modulator)
